# Kinome_2809

Organism: Homo sapiens
Source: DSigDB
Evidence: kinase inhibitor profiling, Roche panel

Targets (3):
- CSF1R (colony stimulating factor 1 receptor): Ki 3.98107 nM
- FLT1 (fms related receptor tyrosine kinase 1): Ki 6.30957 nM
- KDR (kinase insert domain receptor): Ki 6.30957 nM
